# TCF12 (transcription factor 12) (part 4 of 5)

Organism: Homo sapiens
Source: UniBind robust binding sites
Method: ChIP-seq peaks with a well-placed motif match, within 1000 bases of a transcription start site; from most of the collection's experiments

Genes with a site, most supported first, continued:
AUP1, HTRA2, HK2, MRPL19, GCFC2, AC005034.6, CTNNA2, AC106874.1, SUCLG1, ENSG00000289076, TMSB10, AC022210.2, TCF7L1, CAPG, PARTICL, MAT2A, VAMP5, ATOH8, ENSG00000229498, ST3GAL5, CHMP3, CHMP3-AS1, RNF103, CYTOR, ENSG00000284879,
FOXI3, EIF2AK3-AS1, EIF2AK3, EIF2AK3-DT, RPIA, ANKRD36BP2, IGKC, IGKV1D-42, ZNF892, ENSG00000289370, KCNIP3, ADRA2B, ASTL, DUSP2, STARD7, ENSG00000204685, CIAO1, SNRNP200, NEURL3, LOC105373496, ARID5A, CNNM3, ENSG00000289135, ANKRD39, SEMA4C,
RNA5SP101, RNU7-96P, TMEM131, VWA3B, CNGA3, AC092675.2, TSGA10, AC079447.1, C2orf15, MITD1, MRPL30, REV1, AFF3, LINC01104, LONRF2, PDCL3, RPL31, AC016738.1, CNOT11, RNF149, MIR5696, CREG2, LINC01870, IL1R1, IL18R1,
SLC9A2, ENSG00000234177, ENSG00000233639, POU3F3, ENSG00000289498, LINC01159, MRPS9-AS1, ROSSALIND, AC009505.1, UXS1, ST6GAL2, AC005040.2, GCC2, GCC2-AS1, RANBP2, EDAR, AC011753.2, NPHP1, ACOXL, BCL2L11, AC017002.6, MERTK, TMEM87B, AC093675.1, TTL,
POLR1B, ENSG00000231747, ENSG00000231292, DDX11L2, ACTR3, ACTR3-AS1, AC110769.2, AC110769.1, DPP10, DPP10-AS1, AC064856.1, LOC124907878, DDX18, ENSG00000236255, HTR5BP, ENSG00000226856, C1QL2, DBI, C2orf76, TMEM37, SCTR-AS1, PTPN4, EPB41L5, TMEM185B, AC018866.1,
TFCP2L1, CLASP1, NIFK-AS1, NIFK, TSN, LINC01823, CNTNAP5, CNTNAP5-DT, BIN1, MAP3K2-DT, AC010976.1, LIMS2, GPR17, SFT2D3, POLR2D, LINC02572, ENSG00000286957, LINC01856, SMPD4, MZT2B, VMA22, IMP4, AMER3, LOC124907890, FAM168B,
CDRT15P3, GPR39, NCKAP5-AS2, RNA5SP104, R3HDM1, UBXN4, LCT-AS1, DARS1, DARS1-AS1, CXCR4, NXPH2, ENSG00000287147, LRP1B, QTMAN, AC009951.5, ZEB2-AS1, ENSG00000275372, ENSG00000273537, ENSG00000277444, ENSG00000279876, ACVR2A, EPC2, KIF5C, AC104777.1, NMI,
TNFAIP6, RIF1, CACNB4, AC079790.1, STAM2, AC079790.2, FMNL2, AC012066.2, ARL6IP6, PRPF40A, ENSG00000226213, RPRM, GALNT13, KCNJ3, AC061961.1, AC074099.1, NR4A2, GPD2, ERMN, ACVR1C, ACVR1, AC005042.2, MIR6888, WDSUB1, BAZ2B-AS1,
LY75, LY75-CD302, PLA2R1, AC092153.1, LINC02478, ENSG00000224467, PSMD14-DT, TBR1, AC009487.1, AC009487.3, DPP4, IFIH1, GCA, GRB14, COBLL1, SCN2A, CSRNP3, GALNT3, AC009495.3, AC009495.2, TTC21B, SCN1A, SCN7A, ENSG00000254552, B3GALT1,
AC073050.1, STK39, CERS6, NOSTRIN, PPIG, PHOSPHO2, CFAP210, ENSG00000213160, ENSG00000227176, MYO3B, ERICH2, ENSG00000234350, GAD1, AC007405.4, GORASP2, DCAF17, METTL8, CYBRD1, DYNC1I2, SLC25A12, METAP1D, ENSG00000288958, DLX1, ENSG00000289413, DLX2,
DLX2-DT, AC104088.3, ENSG00000232555, ITGA6, AC078883.2, PDK1, ENSG00000225205, ENSG00000230104, ALDH7A1P2, ENSG00000213148, LINC01960, OLA1, LINC01305, ENSG00000280414, CIRSR, SCRN3, GPR155, ENSG00000226853, WIPF1, CHRNA1, ATP5MC3, EVX2, HOXD13, HOXD12, HOXD11,
HOXD10, HOXD9, HOXD8, ENSG00000237380, MIR10B, HOXD3, AC009336.1, ENSG00000226363, HOXD1, HAGLR, MIR7704, ENSG00000279160, MTX2, LOC105373757, AC074286.1, HNRNPA3, AC079305.3, MIR4444-1, AGPS, AGPS-DT, ENSG00000213962, OSBPL6, PRKRA, PJVK, PLEKHA3,
AC010680.2, ZNF385B, MIR1258, ENSG00000226564, AC068196.1, ENSG00000234663, ITGA4, CERKL, NEUROD1, ENSG00000234595, RNU6ATAC19P, ITPRID2, ENSG00000260742, NUP35, ZNF804A, FSIP2, ENSG00000226747, ITGAV, FAM171B, ENSG00000227227, ZSWIM2, MIR1245A, MIR1245B, COL5A2, ANKAR,
OSGEPL1, OSGEPL1-AS1, PMS1, ORMDL1, MFSD6, NEMP2, NEMP2-DT, AC006460.1, STAT1, MYO1B, MYO1B-AS1, LINC01821, HECW2, GTF3C3, PGAP1, ANKRD44-AS1, ANKRD44, ENSG00000225979, BOLL, SATB2, SATB2-AS1, SEPHS1P6, SPATS2L, KCTD18, SGO2,
AOX1, ENSG00000244301, ENSG00000284084, ENSG00000290905, CLK1, ORC2, ENSG00000183308, CASP8, STRADB, TRAK2, TMEM237, AC007279.2, MPP4, CDK15, NBEAL1, CYP20A1, ENSG00000289294, ABI2, PARD3B, ENSG00000225216, NDUFS1, EEF1B2, CMKLR2, HMGN1P6, RN7SKP260,
FASTKD2, MDH1B, KLF7, MIR7845, AC007879.2, CREB1, ENSG00000223725, CCNYL1, FZD5, AC083900.1, LOC105373854, CRYGEP, C2orf80, IDH1, IDH1-AS1, PIKFYVE, ENSG00000232799, KANSL1L, AC006994.2, ERBB4, IKZF2, SPAG16, ENSG00000196096, SNHG31, AC072062.1,
ABCA12, ATIC, FN1, ENSG00000230695, AC012462.2, ENSG00000288791, LINC00607, MREG, PECR, TMEM169, MARCHF4, LINC01280, IGFBP5, ENSG00000233143, RNA5SP120, ENSG00000278004, RUFY4, ARPC2, CTDSP1, AC021016.3, VIL1, PLCD4, BCS1L, ZNF142, RNF25,
STK36, WNT10A, CDK5R2, FEV, CRYBA2, MIR375, CFAP65-AS1, MIR3131, RETREG2, ABCB6, STK16, GLB1L, TUBA4A, TUBA4B, MIR153-1, PTPRN, DNPEP-AS1, DES, GMPPA, ASIC4, CHPF, TMEM198, LOC105373888, EPHA4, CCDC140,
CT75, SGPP2, ACSL3, ENSG00000278083, AP1S3, FAM124B, CUL3, DOCK10, MIR4439, AC010735.2, RHBDD1, ENSG00000290086, MFF, MFF-DT, AGFG1, MIR5703, AC009410.1, TRIP12, FBXO36, SP110, RNU6-451P, ENSG00000283202, RNU6-268P, ENSG00000230385, C2orf72,
HTR2B, ARMC9, AC017104.1, B3GNT7, NUCLEOLIN, LINC00471, ENSG00000289018, COPS7B, PDE6D, ENSG00000260622, NPPC, ENSG00000275157, EIF4E2, TIGD1, MIR5001, ENSG00000237126, GIGYF2, RNU6-107P, DGKD, HJURP, ENSG00000237784, ENSG00000280744, GBX2, ASB18, MIR6811,
UBE2F, UBE2F-SCLY, SCLY, TWIST2, COPS9, MIR149, GPC1-AS1, ANKMY1, DUSP28, CAPN10, CAPN10-DT, KIF1A, MTERF4, ENSG00000289253, HDLBP, SEPTIN2, FARP2, THAP4, D2HGDH, AC114730.1, PDCD1, LINC03100, ENSG00000291147, AL034548.1, ZCCHC3,
NRSN2-AS1, SOX12, RBCK1, TCF15, SRXN1, SCRT2, ENSG00000270299, SNPH, SIRPG-AS1, ENSG00000234282, AL117335.1, PDYN-AS1, AL359916.1, ENSG00000289955, ENSG00000256566, NOP56, MIR1292, IDH3B, ENSG00000228293, ENSG00000241690, C20orf141, MRPS26, OXT, UBOX5, FASTKD5,
LZTS3, ENSG00000289183, DDRGK1, SLC4A11, AL109976.1, DNAAF9, ATRN, HSPA12B, SPEF1, AL031670.1, RNF24, SMOX, ADRA1D, PRNP, SLC23A2, CDS2, PROKR2, GPCPD1, TRMT6, MCM8, ENSG00000286235, CRLS1, MCM8-AS1, LRRN4, FERMT1,
ENSG00000182621, PLCB4, PAK5, ANKEF1, SNAP25, SNAP25-AS1, MKKS, JAG1, AL050403.2, AL161938.1, ISM1, SEL1L2, MACROD2, FLRT3, KIF16B, AL049794.2, PCSK2, AL359511.3, RRBP1, SNX5, MGME1, AL160411.1, KAT14, PET117, ENSG00000236474,
DZANK1, POLR3F, DTD1, NAA20, CFAP61, CRNKL1, ENSG00000280229, RALGAPA2, LINC00237, XRN2, AL117332.1, NKX2-4, LOC105372558, ENSG00000258197, ENSG00000289590, NKX2-2, ENSG00000289431, LINC01726, PAX1, LOC284788, LINC00261, FOXA2, ENSG00000279164, GZF1, CST3,
RNU1-23P, SYNDIG1, AL157413.1, ACSS1, ENSG00000279322, NINL, ZNF337, FRG1CP, ENSG00000291100, HM13, HM13-AS1, RNU6-384P, AL110115.2, BCL2L1, TTLL9, PDRG1, XKR7, CCM2L, ENSG00000226239, HCK, POFUT1, PLAGL2, ASXL1, AL034550.1, ENSG00000286311,
DNMT3B, EFCAB8, BPIFB4, E2F1, ZNF341, LOC124904890, AHCY, PIGU, TP53INP2, GSS, MYH7B, TRPC4AP, PROCR, ENSG00000279253, SPAG4, RBM39, ENSG00000289872, LOC124904972, RNU4-40P, AAR2, DLGAP4, RAB5IF, SAMHD1, RBL1, AL136172.1,
MANBAL, SRC, CTNNBL1, SNHG17, SNHG11, SLC32A1, PPP1R16B, SACK1D, DHX35, ENSG00000261431, AL023803.3, MAFB, TOP1, PLCG1, PLCG1-AS1, ZHX3, LPIN3, AL049812.2, SRSF6, ENSG00000288000, IFT52, Z98752.4, TOX2, AL035447.1, OSER1,
OSER1-DT, FITM2, TTPAL, PKIG, ADA, ENSG00000132832, PABPC1L, TOMM34, ENSG00000283142, LOC101929863, ENSG00000233352, RBPJL, MATN4, DBNDD2, LOC107987282, RNU6ATAC38P, DNTTIP1, WFDC3, ACOT8, ZSWIM3, MMP9, SLC12A5, SLC12A5-AS1, ELMO2, ENSG00000215452,
SLC13A3, ZMYND8, ENSG00000289848, ENSG00000289895, RNU6-563P, NCOA3, AL354813.1, SULF2, AL357558.1, ENSG00000287335, AL121888.1, STAU1, ZNFX1, ZFAS1, SNORD12C, ENSG00000274760, ENSG00000277830, KCNB1, B4GALT5, ENSG00000231878, RNF114, SNAI1, PEDS1-UBE2V1, PEDS1, LINC01273,
CEBPB, LINC01270, LINC01271, PTPN1, AL133230.1, MIR645, RIPOR3, PARD6B, ENSG00000228663, ADNP, ADNP-AS1, KCNG1, ATP9A, SALL4, ZFP64, ENSG00000199218, ENSG00000231703, PFDN4, ENSG00000235166, MIMS2, TFAP2C, BMP7, LOC112268270, ENSG00000124097, ZBP1,
PMEPA1, NKILA, CIMIP1, ANKRD60, ENSG00000291067, VAPB, ENSG00000215440, AL132655.3, MIR298, ENSG00000276722, ENSG00000225806, CTSZ, SYCP2, FAM217B, PPP1R3D, ENSG00000228340, BX640515.1, LOC105372703, TAF4, LOC105372705, ENSG00000289236, PSMA7, MTG2, ENSG00000289537, HRH3,
ADRM1, LAMA5, RPS21, RPS21-DT, GATA5, ENSG00000273812, ENSG00000289634, AL357033.3, ENSG00000277496, NTSR1, MRGBP, COL9A3, AL117379.1, DIDO1, GID8, BHLHE23, MIR124-3, YTHDF1, BIRC7, COL20A1, CHRNA4, EEF1A2, LOC105372725, PTK6, GMEB2,
MHENCR, RTEL1, TPD52L2, ENSG00000268858, ENSG00000290226, DNAJC5, UCKL1, SAMD10, PRPF6, TCEA2, LKAAEAR1, MYT1, ENSG00000277572, RBM11, HSPA13, GAPDHP16, ASMER1, AJ009632.2, USP25, MIR99AHG, AP001172.2, RNU6-113P, LINC01549, CXADR, BTG3-AS1,
ENSG00000244676, C21orf91, CHODL, NCAM2, D21S2088E, AP000477.2, AP000470.1, ENSG00000279534, MIR155HG, MRPL39, JAM2, ATP5PF, GABPA, APP, APP-DT, CYYR1, ADAMTS5, HEMK2, RWDD2B, AF124730.1, LINC00189, GRIK1-AS3, KRTAP21-3, TIAM1, HUNK,
CFAP298, CFAP298-TCP10L, SYNJ1, PAXBP1-AS1, OLIG1, AP000282.1, IFNAR2, IFNAR2-IL10RB, ENSG00000223799, IL10RB, IFNAR1, ENSG00000289238, GART, SON, ITSN1, CRYZL1, ENSG00000237945, ATP5PO, SLC5A3, MRPS6, ENSG00000272657, AP000317.1, RCAN1, ENSG00000288711, RUNX1-AS1,
DOP1B, CBR3-AS1, ATP5MFP1, CLDN14, AP000696.2, SIM2, AP000697.1, HLCS, HLCS-AS1, ENSG00000215734, RNU6-696P, DSCR9, AP001432.1, VPS26C, AP001412.1, AP001437.2, AP001407.1, KCNJ6, LOC105372802, ERG, ENSG00000289445, PSMG1, AF129408.1, BRWD1, ENSG00000255568,
LCA5L, SH3BGR, LOC124900473, DSCAM, BACE2, MIR3197, FAM3B, MX1, MIR6814, RIPK4, ENSG00000289513, C2CD2, ZBTB21, ZNF295-AS1, UMODL1, UMODL1-AS1, ABCG1, RSPH1, RSPH1-DT, AP001628.2, NDUFV3, PKNOX1, RRP1, AGPAT3, ENSG00000288593,
TRAPPC10, CFAP410, AP001062.2, LOC124905068, KRTAP12-5P, TSPEAR, ENSG00000289144, UBE2G2, ENSG00000236519, SLX9, LINC01547, ADARB1, SSR4P1, POFUT2, ENSG00000223768, BX322557.2, ENSG00000288842, COL18A1, ENSG00000273796, ENSG00000288885, LOC101928796, COL6A1, FTCD, MCM3AP, YBEY,
DIP2A, ENSG00000289421, PRMT2, XKR3, IL17RA, TMEM121B, LINC01664, HDHD5, HDHD5-AS1, CECR3, CECR2, SLC25A18, BCL2L13, MIR648, AC016027.3, MICAL3, TUBA8, USP18, HIRA, MRPL40, UFD1-AS1, C22orf39, UFD1, CDC45, AC000067.1,
GP1BB, TBX1, GNB1L, RTL10, ENSG00000289960, COMT, ARVCF, TANGO2, DGCR8, MIR3618, MIR1306, TRMT2A, RANBP1, RTN4R, MED15, AC007731.3, CCDC74BP1, SNAP29, PI4KA, AIFM3, P2RX6, ENSG00000284130, LRRC74B, ENSG00000206145, ENSG00000290799,
BCRP2, YDJC, SDF2L1, LOC107985532, MIR301B, MIR130B, ENSG00000284630, YPEL1, ENSG00000289564, PPM1F, ENSG00000224086, TOP3B, ENSG00000233720, IGLV6-57, IGLV11-55, IGLV1-51, IGLV1-47, PRAME, PRAME-AS, AC244250.1, ENSG00000215478, IGLL1, CHCHD10, MMP11, GGT5,
SPECC1L, ENSG00000215464, SPECC1L-ADORA2A, SNRPD3, GUCD1, GGT1, AL022323.5, ENSG00000271181, ASPHD2, HPS4, SRRD, TPST2, ENSG00000226912, ENSG00000278404, LINC01638, AL049536.1, LOC105372980, AL050402.1, ENSG00000289489, ENSG00000227838, RN7SL757P, CCDC117, ZNRF3-AS1, KREMEN1, RHBDD3,
EWSR1, GAS2L1, AP1B1, ENSG00000290778, NEFH, AC000035.1, THOC5, NIPSNAP1, HORMAD2, HORMAD2-AS1, LIF, LIF-AS2, TBC1D10A, RNF215, ENSG00000249590, MTFP1, LOC107985579, SEC14L6, GAL3ST1, PES1, TCN2, SLC35E4, DUSP18, OSBP2, PLA2G3,
ENSG00000214125, LIMK2, PIK3IP1, ENSG00000228839, PATZ1, ENSG00000213888, DRG1, SFI1, PRR14L, YWHAH, YWHAH-AS1, ENSG00000230866, RFPL2, SLC5A4-AS1, RTCB, FBXO7, TIMP3, LARGE1, LARGE1-AS1, HMGXB4, Z82244.2, Z82244.1, HMOX1, TRMT112P8, Z82217.1,
MTCO2P20, MTCO1P20, APOL2, Z82215.1, MYH9, MYH9-DT, AL022313.2, FOXRED2, CACNG2, ENSG00000234688, MPST, TST, ENSG00000235237, MFNG, AL022315.1, TRIOBP, H1-0, GCAT, MICALL1, POLR2F-AS1, PICK1, AL031587.2, ENSG00000286144, KCNJ4, DDX17,
TOMM22, ENSG00000228274, JOSD1, GTPBP1, CBX6, APOBEC3F, TAB1, MIEF1, ATF4, SACK1F, TNRC6B, ENSG00000261202, ADSL, ENSG00000284431, ENSG00000289292, EP300, MIR1281, CHADL, ZC3H7B, TEF, ACO2, TOB2, ENSG00000289841, DESI1, XRCC6,
SNU13, C22orf46P, SHISA8, TNFRSF13C, SEPTIN3, PHETA2, TCF20, ENSG00000182057, LINC01315, LOC101927344, SERHL, CYB5R3, ARFGAP3, BIK, TSPO, TTLL12, PNPLA5, PNPLA3, SAMM50, PARVG, RTL6, PRR5, PRR5-ARHGAP8, ARHGAP8, KIAA0930,
LOC124905134, ENSG00000231711, ENSG00000197182, TTC38, TRCR1, TAFA5, Z97192.1, ENSG00000226954, AL671710.1, BX539320.1, MIR6821, TTLL8, TRABD, TUBGCP6, ENSG00000288871, DENND6B, SBF1, NCAPH2, LMF2, CHKB, CHKB-DT, MAPK8IP2, CNTN4, ENSG00000288831, TRNT1,
CRBN, LRRN1, ENSG00000144455, EGOT, LOC124906209, BHLHE40, BHLHE40-AS1, LMCD1, THUMPD3-AS1, SETD5, IL17RE, IL17RC, ENSG00000288550, PRRT3-AS1, EMC3, ENSG00000291224, CIDECP1, FANCD2, ENSG00000291078, ENSG00000272410, SEC13, MIR885, ATP2B2, SLC6A11, SLC6A1,
HRH1, VGLL4, TIMP4, PPARG, MKRN2OS, RAF1, ENSG00000290072, CAND2, NUP210, HDAC11, HDAC11-AS1, LINC00620, CHCHD4, TMEM43, ENSG00000228242, SLC6A6, NR2C2, FGD5-AS1, RBSN, ENSG00000289750, CAPN7, COL6A4P1, SH3BP5, AC027129.1, AC090945.1,
GALNT15, LINC00690, AC010139.1, AC091493.1, PLCL2, TBC1D5, SATB1, RAB5A, EFHB, KAT2B, ZNF385D-AS1, ZNF385D-AS2, ZNF385D, C11orf98P3, RPL15, NR1D2, THRB, ENSG00000228791, RNA5SP125, TOP2B, MIR4442, NGLY1, LRRC3B, NEK10, ENSG00000272282,
EOMES, CMC1, AZI2, ZCWPW2, ENSG00000283563, ENSG00000287774, KLHL25P1, GADL1, STT3B, ENSG00000288926, RPSAP11, CMTM7, DYNC1LI1, POLE4P1, CNOT10, TRIM71, CRTAP, AC112211.1, SUSD5, ENSG00000289420, STAC, LRRFIP2, GOLGA4, GOLGA4-AS1, PLCD1,
XYLB, ACVR2B, EXOG, GORASP1, TTC21A, CSRNP1, LOC105377035, XIRP1, SLC25A38, AC104850.2, AC099332.1, ENSG00000289279, MYRIP, ENSG00000291315, AC099541.1, TRAK1, CCK, AC018358.1, ENSG00000232354, SS18L2, SEC22C, ENSG00000289558, ENSG00000230084, LOC124906232, HHATL,
CCDC13, GASK1A, SNRK, ABHD5, TCAIM, AC104187.1, C3orf86P, ZNF852, ZKSCAN7, ZNF660, TMEM42, MIR564, CDCP1, ENSG00000232455, CXCR6, CRIPTO, AC104304.3, PRSS50, NBEAL2, CCDC12, SNORD13P3, KIF9, KLHL18, PTPN23, PTPN23-DT,
SCAP, ELP6, DHX30, RPS27P30, PLXNB1, ENSG00000164053, AC134772.1, SHISA5, UCN2, SLC26A6, ENSG00000228350, IP6K2, SLC25A20, DALRD3, NDUFAF3, QRICH1, ENSG00000290315, KLHDC8B, GMPPB, MIR5193, UBA7, TRAIP, CAMKV, MST1R, AC105935.1,
RBM6, GNAI2, MIR5787, LINC03143, SEMA3B, ENSG00000232352, HYAL2, TUSC2, TMEM115, LOC101928965, CISH, MAPKAPK3, ENSG00000273356, DOCK3, MIR4787, MANF, ENSG00000288988, DCAF1, RAD54L2, RNU6ATAC29P, TEX264, LOC124906237, GRM2, PARP3, RRP9,
GPR62, ABHD14B, ABHD14A-ACY1, ABHD14A, ENSG00000272762, ACY1, DUSP7, POC1A, ENSG00000242849, ALAS1, TLR9, PPM1M, TWF2, PHF7, BAP1, UQCC5, GNL3, PBRM1, ENSG00000279144, SFMBT1, ENSG00000280417, AC097015.1, DCP1A, CACNA1D, CHDH,
IL17RB, CACNA2D3, ENSG00000286353, CACNA2D3-AS1, LOC124909383, ERC2, TASOR, ARHGEF3, IL17RD, HESX1, APPL1, RPS8P5, ARF4, ENSG00000272146, SLMAP, AC137936.1, ABHD6, PXK, PDHB, FEZF2, PSMD6, PRICKLE2-AS3, PRICKLE2-DT, ADAMTS9, SLC25A26,
KBTBD8, AC020655.1, TAFA4, UBA3, ARL6IP5, MITF, RNPC3P1, MIR1284, ENSG00000270562, EIF4E3, PROK2, LOC105377156, LINC00870, LINC00877, ENSG00000163602, GXYLT2, EBLN2, CNTN3, ROBO2, LINC02050, CADM2, VGLL3, CGGBP1, ZNF654, LOC128031834,
ARL13B, PROS1, ENSG00000239614, NSUN3, DHFR2, RPS18P6, EPHA6, CRYBG3, ENSG00000282527, LOC105373999, CLDND1, CLDND1-AS1, ENSG00000244153, ENSG00000239445, DCBLD2, AC091212.1, LINC00973, COL8A1, FILIP1L, TBC1D23, AC129803.1, NIT2, TFG, SENP7, ZBTB11,
ZBTB11-AS1, NXPE3, NFKBIZ, ALCAM, CCDC54, LINC01990, CD47, LINC01215, IFT57, MYH15, RETNLB, RNU6-1236P, BRD7P7, ENSG00000244561, PLCXD2, ABHD10, TAGLN3, C3orf52, SLC35A5, ATG3, GTPBP8, AC074044.1, RMP64, LINC02044, BOC,
AC093010.2, AC026341.1, ENSG00000288896, GAP43, AC092468.1, LOC124909412, LINC03051, IGSF11, B4GALT4, RPS26P21, TMEM39A, ADPRH, ENSG00000272967, ENSG00000289134, POPDC2, CFAP91, ENSG00000285585, GSK3B-DT, LRRC58, BTNL12P, FSTL1, STXBP5L, AC072026.2, POLQ, FBXO40,
EAF2, IQCB1, ILDR1, MIX23, PARP9, DTX3L, PARP15, SEMA5B, PDIA5, ADCY5, HACD2, ENSG00000239523, LOC124906346, KALRN, RNU6-143P, RNA5SP137, SLC12A8, ZNF148, ENSG00000289324, SNX4, OSBPL11, ALDH1L1, KLF15, ZXDC, AC112482.2,
TPRA1, ABTB1, RNU2-37P, RUVBL1-AS1, EEFSEC, RUVBL1, GATA2, ENSG00000244300, RPN1, RAB7A, ENSG00000243022, ENSG00000290241, ACAD9, ACAD9-DT, CFAP92, EFCC1, ENSG00000206417, PLXND1, TMCC1, COL6A5, LOC100420298, ENSG00000250129, CPNE4, DNAJC13, UBA5,
TOPBP1, ENSG00000291042, ENSG00000243832, KY, PPP2R3A, PCCB, STAG1, STAG1-DT, AC096992.2, NCK1-DT, NCK1, SOX14, LINC01210, AC007159.1, CLDN18, DZIP1L, DBR1, MRAS, FAIM, LINC01391, MRPS22, NMNAT3, SLC25A36, SPSB4, ENSG00000249540,
AC117383.1, ZBTB38, RASA2, RNF7, ENSG00000285558, RNU6-425P, TFDP2, ATR, PLS1, TRPC1, AC072028.1, PCOLCE2, U2SURP, U2SURP-AS1, AC131210.1, DIPK2A, PLSCR2, ENSG00000279320, PLSCR1, ENSG00000243620, ZIC4, ZIC1, LINC02032, AC092958.4, AC092958.3,
AC092958.2, GYG1, HLTF, HLTF-AS1, ENSG00000240216, TM4SF1, TM4SF1-AS1, TM4SF4, WWTR1, WWTR1-AS1, ENSG00000242791, LINC01998, ENSG00000244541, SERP1, EIF2A, GPR87, ENSG00000242908, ENSG00000239941, AC026347.1, P2RY1, ENSG00000290079, DHX36, LOC105374171, PLCH1, GMPS,
KCNAB1, SSR3, TIPARP, LINC00886, ENSG00000230457, ENSG00000240875, LINC02029, LINC00880, VEPH1, SLC66A1LP, MLF1, MLF1-DT, GFM1, LXN, RARRES1, LOC100287290, MFSD1, AC080013.5, IQCJ-SCHIP1, SCHIP1, IL12A, TRIM59, TRIM59-IFT80, RNU7-136P, B3GALNT1,
LINC01322, ZBBX, GOLIM4, AC069243.1, ENSG00000206120, AC124893.1, MECOM, ACTRT3, AC078802.1, MYNN, GPR160, SLC7A14, ENSG00000289233, TNIK, ENSG00000279673, FNDC3B, ECT2, AC104640.1, TBL1XR1, LINC02015, AC007953.1, LOC105374235, ZMAT3, ZNF639, GNB4,
ACTL6A, LOC124906348, DNAJC19, SOX2-OT, AC125613.1, AC083801.2, MCCC1, LAMP3, B3GNT5, MCF2L2, YEATS2, PARL, RPSAP31, ENSG00000283765, AC131235.3, DVL3, AP2M1, ABCF3, ALG3, EEF1AKMT4, EEF1AKMT4-ECE2, PSMD2, EIF4G1, FAM131A, POLR2H,
ENSG00000227509, MAGEF1, LOC107986163, TMEM41A, TMEM41A-DT, IGF2BP2, TRA2B, ENSG00000226859, DNAJB11, TBCCD1, FETUB, EIF4A2, AC112907.3, ENSG00000233565, ST6GAL1, RPL39L, BCL6-AS1, BCL6, ENSG00000289331, ENSG00000290021, LPP, LPP-AS2, ENSG00000288794, MIR28, TPRG1,
ENSG00000234076, P3H2, P3H2-AS1, CLDN1, CCDC50, FGF12, FGF12-AS2, PLAAT1, OPA1, EEF1A1P23, LINC02028, ENSG00000289385, HES1, ENSG00000225742, ENSG00000214145, ATP13A3, ENSG00000233058, ENSG00000288979, TMEM44, ENSG00000229334, LOC124909475, XXYLT1, AC069213.1, TFRC, SLC51A,
PCYT1A, DYNLT2B, TM4SF19-AS1, ENSG00000272741, RN7SL434P, ZDHHC1P1, RNF168, NAA50P2, FBXO45, WDR53, AC092933.2, ENSG00000232065, MELTF-AS1, MELTF, ENSG00000289828, AC128709.1, BDH1, RPL36P7, FYTTD1, RUBCN, ENSG00000226435, ENSG00000291192, ENSG00000250238, PIGG, ZNF721,
ATP5ME, MYL5, RNF212, AC092535.4, SPON2, MAEA, AC147067.1, FAM53A, TACC3, TMEM129, NSD2, NELFA, ASPNAT, POLN, HAUS3, ENSG00000290263, MXD4, ZFYVE28, CFAP99, RNF4, TNIP2, ENSG00000249673, NOP14, GRK4, ENSG00000284727,
ENSG00000290888, NSG1, STX18, MSX1, EVC2, CRMP1, ENSG00000288588, MAN2B2, MRFAP1L1, KIAA0232, TBC1D14, TADA2B, CFAP184, AFAP1, ABLIM2, ENSG00000290015, SH3TC1, RNA5SP152, ACOX3, TRMT44, GPR78, ENSG00000258507, RNA5SP155, ENSG00000289865, HS3ST1,
ENSG00000287778, AC025539.1, NKX3-2, CPEB2, CC2D2A, ENSG00000251644, PROM1, TAPT1, TAPT1-AS1, QDPR, LAP3, MED28, MED28-DT, FAM184B, LCORL, SLIT2, KCNIP4, ENSG00000289849, ENSG00000249453, ENSG00000289201, DHX15, ATP5MGP3, LINC02473, SOD3, PI4K2B,
ZCCHC4, ANAPC4, SLC34A2, SEL1L3, TBC1D19, LOC100533708, ARAP2, NWD2, PGM2, AC098680.2, KLF3, ENSG00000231160, RFC1, SMIM14, SMIM14-DT, UBE2K, PDS5A, AC095057.2, CHRNA9, RBM47, NSUN7, APBB2, LIMCH1, AC108050.1, AC105389.1,
LINC00682, BEND4, SHISA3, KCTD8, GABRG1, COMMD8, LOC107986277, MIR8053, NFXL1, NIPAL1, CNGA1, TEC, SLAIN2, OCIAD1, OCIAD2, CWH43, SPATA18, USP46, USP46-DT, SNORA26, DANCR, LOC107986281, MIR4449, AC104066.4, ERVMER34-1,
RASL11B, LNX1, LNX1-AS2, LOC100506444, AC105384.1, KIT, SRD5A3, ENSG00000288695, TMEM165, SRD5A3-AS1, CLOCK, ENSG00000272969, NMU, CEP135, EXOC1-AS1, CRACD, ARL9, SPMAP2L, AC105390.1, ADGRL3, ENSG00000205682, ENSG00000289308, ENSG00000286664, EPHA5, EPHA5-AS1,
SULT1B1, AC009570.1, MOB1B, MOB1B-AS1, ADAMTS3, ANKRD17, ANKRD17-DT, CXCL6, MTHFD2L, AC093677.2, EPGN, EREG, AREG, BTC, PARM1, RCHY1, THAP6, G3BP2, SDAD1, NUP54, ENSG00000286074, SOWAHB, CCNG2, LOC101928893, AC112253.1,
BMP2K-DT, PAQR3, ENSG00000249307, PRDM8, PRDM8-AS1, FGF5, CFAP299, RASGEF1B, HNRNPD, ENSG00000272677, ENOPH1, MIR575, SEC31A, COQ2, HPSE, HELQ, MRPS18C, NKX6-1, CDS1, WDFY3, WDFY3-AS2, ARHGAP24, MAPK10, C4orf36, AFF1,
NUDT9, PKD2, ENSG00000289034, PPM1K, PPM1K-DT, HERC6, HERC5, PYURF, PIGY, PIGY-DT, HERC3, TIGD2, GPRIN3, ENSG00000249049, GRID2, ATOH1, ENSG00000249599, STPG2, EIF4E, METAP1, DAPP1, LAMTOR3, ENSG00000251309, SLC39A8, SLC9B1,
SLC9B2, CXXC4-AS1, PPA2, ARHGEF38, ENSG00000250522, ENSG00000248778, INTS12, GIMD1, DKK2, PAPSS1, SGMS2, LEF1, LEF1-AS1, ETNPPL, SEC24B, SEC24B-AS1, MCUB, CASP6, ENSG00000288913, ENSG00000250103, PITX2, ENSG00000249519, ENSG00000251312, ENSG00000288691, ENSG00000288685,
AP1AR, ENSG00000260526, NEUROG2, ARSJ, LOC105377378, UGT8, PRSS12, SEC24D, SYNPO2, MYOZ2, USP53, ENSG00000178636, ARLN, LOC124900187, PDE5A, PRDM5, NDNF, EXOSC9, TRPC3-AS1, BLTP1, LOC124900774, ENSG00000251526, LINC01091, PPIAP76, AC133530.1,
ANKRD50, ENSG00000289869, MFSD8, ABHD18, LARP1B, PGRMC2, LINC02615, LOC101927259, LINC03140, AC078850.2, PCDH10, PCDH10-DT, LINC02511, LINC02172, ENSG00000280352, LOC101927414, AC131956.3, SLC7A11, NOCT, ELF2, ENSG00000288785, NDUFC1, NAA15, AC112236.2, MGST2,
ENSG00000201533, ENSG00000286320, RN7SKP253, MAML3, SCOC, ELMOD2, RNF150, INPP4B, USP38, USP38-DT, RN7SKP235, ANAPC10, ABCE1, ENSG00000285713, SMAD1, C4orf51, AC097372.1, SLC10A7, ENSG00000288998, POU4F2, TTC29, AC097450.1, EDNRA, ENSG00000280219, TMEM184C,
ENSG00000251298, PRMT9, ARHGAP10, NR3C2, DCLK2, LRBA-AS1, PRSS48, FHIP1A, FHIP1A-DT, MIR4453HG, MIR4453, TMEM154, FHDC1, ENSG00000287642, AC093599.1, MND1, TMEM131L, TLR2, SFRP2, DCHS2, PLRG1, LRAT, NPY2R, ENSG00000250538, GUCY1A1,
AC096736.2, LINC02272, AC096736.1, PDGFC, ENSG00000250622, GLRB, GRIA2, C4orf46, ETFDH, PPID, TOMM22P4, NPY1R, NPY5R, MARCHF1, TMEM192, MSMO1, CPE, TLL1, DDX60L, RPL9P16, RNY4P17, CBR4, ENSG00000251445, ENSG00000289249, NEK1,
HPF1, ENSG00000229204, ENSG00000198948, GALNT7, GALNT7-DT, HMGB2, HAND2, HAND2-AS1, LOC105377543, ENSG00000289179, FBXO8, CEP44, GLRA3, WDR17, SPATA4, VEGFC, NEIL3, ENSG00000249084, AGA-DT, AC104803.1, DCTD, WWC2, WWC2-AS2, ING2, ING2-DT,
TRAPPC11, RWDD4, RNU6-335P, STOX2, AC107222.2, IRF2, IRF2-DT, AC099343.4, MIR4455, HELT, LINC02436, SLC25A4, SNX25, UFSP2, CFAP96, CCDC110, ENSG00000249679, SORBS2-AS1, SORBS2, TLR3, CYP4V2, FLJ38576, AC107050.1, FAT1, ENSG00000249539,
ZFP42, TRIML2, RNA5SP174, PLEKHG4B, ENSG00000248925, PDCD6, PDCD6-AHRR, SLC9A3-OT1, ENSG00000225138, CEP72, LOC124900931, SLC12A7, TERT, CLPTM1L, ENSG00000286388, ENSG00000271119, ENSG00000291055, AC112176.1, MRPL36, NDUFS6, AC025183.3, IRX4, ENSG00000249116, IRX4-DT, IRX2,
ENSG00000186493, ENSG00000289075, AC010634.1, ENSG00000250529, ADAMTS16, ADAMTS16-DT, ICE1, ICE1-DT, TENT4A, CFAP90, LINC02199, SEMA5A, SNHG18, MARCHF6, MARCHF6-DT, LINC01513, ENSG00000244361, ENSG00000250106, ENSG00000278865, ENSG00000279979, DAP, DAP-DT, CTNND2, DNAH5, TRIO,
OTULIN, OTULIN-DT, ENSG00000286970, MARCHF11, RNA5SP179, ENSG00000243538, RNA5SP180, BASP1, BASP1-AS1, H3P20, LINC02223, AC010445.1, AC022447.2, ZFR, TMEM183AP2, NPR3, ENSG00000288579, TARS1, ENSG00000249572, ADAMTS12, TTC23L, TTC23L-AS1, PRLR, UGT3A1, EGFLAM-AS5,
RICTOR, ENSG00000289196, C9, LINC02104, TTC33, PRKAA1, ENSG00000288911, C7, OXCT1, ENSG00000248668, AC008875.3, ENSG00000286656, ENSG00000289206, ENSG00000177738, ANXA2R, ANXA2R-AS1, ZBTB35, NIM1K, TMEM267, AC114956.3, PAIP1, FGF10, MRPS30, MRPS30-DT, HCN1,
EMB, PARP8, ENSG00000289056, AC008808.1, LINC02106, AC022433.1, PELO, ITGA1, PELO-AS1, ITGA2, ITGA2-AS1, ENSG00000286048, AC008966.2, ENSG00000249069, HSPB3, SNX18, ENSG00000280159, ESM1, AC034238.2, CDC20B, MIR449C, MCIDAS, MTREX, DHX29, ENSG00000279883,
PLPP1, SLC38A9, IL31RA, IL6ST, IL6ST-DT, ENSG00000248727, SETD9, AC008937.1, ENSG00000250961, LOC101928505, PLK2, PDE4D, PDE4D-AS1, DEPDC1B, ENSG00000287434, ELOVL7, SMIM15, ENSG00000251279, ZSWIM6, ENSG00000288936, LINC03123, KIF2A, ENSG00000288643, NLN, SGTB,
SREK1, AC025442.1, TILRLS, ENSG00000253801, AC010280.1, AC093523.1, ENSG00000249352, CCNB1, AC010273.2, MARVELD2, OCLN, MCCC2, MRPS27, AC093278.2, FCHO2, ENSG00000272081, TMEM171, LOC340090, ENSG00000247993, FOXD1, LINC01331, ENC1, FAM169A, ENSG00000271714, AC116337.4,
ENSG00000289535, ANKRD31, HMGCR, AC008897.2, CERT1, POLK, IQGAP2-AS1, F2R, ENSG00000225407, F2RL1, ENSG00000289924, RN7SL208P, ZBED3, ZBED3-AS1, PDE8B, WDR41, OTP, AC108482.1, AC108482.2, SCAMP1, SCAMP1-AS1, DMGDH, BHMT2, ENSG00000250330, JMY,
HOMER1, THBS4, FAM151B, FAM151B-DT, MSH3, DHFR, RASGRF2, ENSG00000251450, CKMT2, AC026726.1, ATG10, RPL5P16, HAPLN1, ENSG00000289462, MIR9-2, ENSG00000245526, MEF2C-AS2, ENSG00000289008, AC008525.2, ENSG00000250377, MEF2C, MEF2C-AS1, LYSMD3, AC093281.2, AC123595.1,
AC123595.2, LUCAT1, RPS18P7, AC093298.2, NR2F1, MIR2277, SLF1, KIAA0825, AC025766.1, ARSK, SKIC3, GPR150, RHOBTB3, AC008840.1, GLRX, ELL2, AC104123.1, FABP5P5, MIR583, ENSG00000289337, RNU6-524P, AC020900.1, ERAP1, ENSG00000227836, LIX1,
FAM174A, FAM174A-DT, ST8SIA4, ENSG00000289912, SLCO4C1, RNA5SP189, LINC01950, FER, PJA2, ENSG00000271849, MAN2A1, TSLP, WDR36, AC008572.1, STARD4, STARD4-AS1, NREP-AS1, ENSG00000224032, SNORA13, EPB41L4A-DT, LINC02200, APC, SRP19, REEP5, KCNN2,
TRIM36, CCDC112, LOC105379130, FEM1C, TMED7, TMED7-TICAM2, ATG12, AP3S1, LVRN, SEMA6A, SEMA6A-AS2, LOC124900192, DTWD2, TNFAIP8, HSD17B4, PRR16, LOX, ZNF474, ENSG00000247311, ZNF474-AS1, SNX24, PRDM6, PRDM6-AS1, LOC107986448, AC113398.2,
ZNF608, LOC105379158, ENSG00000248752, GRAMD2B, PHAX, LMNB1, LMNB1-DT, AC011416.3, MEGF10, MEGF10-DT, ENSG00000248799, ADAMTS19, ENSG00000249421, CHSY3, ENSG00000251680, HINT1, CDC42SE2, FNIP1, ENSG00000273217, ENSG00000279584, ACSL6, ENSG00000231585, ENSG00000281938, PDLIM4, MIR3936
